long bone
Mus musculus, Alliance of Genome Resources curated wild-type expression

Identifier: EMAPA:35503
Parent terms: is a bone; part of skeleton
Child terms with annotated genes: clavicle (406); limb long bone (1225); long bone diaphysis (10); epiphyseal plate (104); long bone epiphysis (52); long bone metaphysis (12)
Aspect: anatomical structure
Further genes annotated only to more specific terms: 1414

Genes expressed here (35):
- Wnt1 (WNT family member 1): (TS26, RT-PCR) PMID:23499309; (TS28, RT-PCR) PMID:23499309
- Mgp (matrix Gla protein): (TS28, RNase protection) PMID:7754814
- Hspa5 (heat shock protein family A (Hsp70) member 5): (TS27, immunohistochemistry) PMID:22527697; (TS28, immunohistochemistry) PMID:22527697; 1 more
- Eif3i (eukaryotic translation initiation factor 3, subunit I): (TS27, immunohistochemistry) PMID:22260994; (TS28, immunohistochemistry) PMID:22260994
- Fbn2 (fibrillin 2): (TS24, RNA in situ) PMID:7744963
- Mir24-2 (microRNA 24-2): (TS23, RT-PCR) PMID:30242124; (TS25, RT-PCR) PMID:30242124; 2 more
- Creb3l1 (cAMP responsive element binding protein 3-like 1): (TS26, RNA in situ) PMID:11685542; (TS24, RNA in situ) PMID:11685542
- Thbs1 (thrombospondin 1): (TS26, RNA in situ) PMID:8400410
- Thbs2 (thrombospondin 2): (TS26, RNA in situ) PMID:8400410
- Pdgfa (platelet derived growth factor, alpha): (TS26, RNA in situ) PMID:1986867
- Skil (SKI-like proto-oncogene): (TS28, RT-PCR) PMID:22767605
- Ano6 (anoctamin 6): (TS28, RT-PCR) PMID:22936354; (TS24, RNA in situ) PMID:22936354
- Sostdc1 (sclerostin domain containing 1): (TS27, knock-in reporter) PMID:23994639
- Sox11 (SRY (sex determining region Y)-box 11): (TS26, immunohistochemistry) PMID:23888050; (TS24, immunohistochemistry) PMID:23888050; 3 more
- Col10a1 (collagen, type X, alpha 1): (TS25, RNA in situ) PMID:16905550; (TS28, immunohistochemistry) PMID:22260994
- Mmp13 (matrix metallopeptidase 13): (TS28, RNA in situ) PMID:7669731
- Usp2 (ubiquitin specific peptidase 2): (TS24, immunohistochemistry) PMID:14686789
- Fkbp10 (FK506 binding protein 10): (TS25, knock-in reporter) PMID:24777781
- Fgfr1 (fibroblast growth factor receptor 1): (TS24, RNA in situ) PMID:1315677
- Col5a1 (collagen, type V, alpha 1): (TS25, northern) PMID:15579311; (TS25, RNA in situ) PMID:15579311; 2 more
- Thbs3 (thrombospondin 3): (TS26, RNA in situ) PMID:8400410
- Col2a1 (collagen, type II, alpha 1): (TS28, immunohistochemistry) PMID:21624478
- Mir23a (microRNA 23a): (TS23, RT-PCR) PMID:30242124; (TS26, RT-PCR) PMID:30242124; 2 more
- Fosb (Fos B proto-oncogene, AP-1 transcription factor subunit): (TS25, immunohistochemistry) PMID:8668344
- Phex (phosphate regulating endopeptidase homolog, X-linked): (TS24, RNA in situ) PMID:9524191
- Hoxa11 (homeobox A11): (TS24, RT-PCR) PMID:30242124; (TS26, RT-PCR) PMID:30242124; 3 more
- Fancc (Fanconi anemia, complementation group C): (TS27, RNA in situ) PMID:8789444
- Twsg1 (twisted gastrulation BMP signaling modulator 1): (TS25, RNA in situ) PMID:16905550
- Ostn (osteocrin): (TS28, northern) PMID:14523025; (TS27, northern) PMID:14523025
- Clec2d (C-type lectin domain family 2, member d): (TS28, RNA in situ) PMID:11278931; (TS27, RNA in situ) PMID:11278931; 2 more
- Mir27a (microRNA 27a): (TS26, RT-PCR) PMID:30242124; (TS23, RT-PCR) PMID:30242124; 2 more
- Ctsk (cathepsin K): (TS28, northern) PMID:8814310; (TS27, northern) PMID:8814310
- Hoxa5 (homeobox A5): (TS26, RT-PCR) PMID:30242124; (TS23, RT-PCR) PMID:30242124; 2 more
- Atf4 (activating transcription factor 4): (TS28, western) PMID:19906842
- Fbn1 (fibrillin 1): (TS24, RNA in situ) PMID:7744963
